alpha,alpha-trehalase activity increase abolished during cellular response to nutrient
Schizosaccharomyces pombe, PomBase single-locus phenotype annotations

A molecular function phenotype in which the observed rate of alpha,alpha-trehalase activity does not increase as a result of a nutrient stimulus.

Identifier: FYPO:0001481
Synonyms: absent increase in trehalase activity following nutrient stimulus; neutral trehalase activity increase abolished during cellular response to nutrient
Parent terms: is a abnormal alpha,alpha-trehalase activity; is a abnormal cellular response to nutrient

Genes whose perturbation gives this phenotype (3):
- tps1 (alpha,alpha-trehalose-phosphate synthase (UDP-forming)): tps1delta (deletion, Enzyme assay data) PMID:9729425
- sck1 (serine/threonine protein kinase S6K family Sck1): sck1delta (deletion, Enzyme assay data) PMID:9245826
- ntp1 (alpha,alpha-trehalase Ntp1): ntp1delta (deletion, Enzyme assay data) PMID:9495778
